Organism: Homo sapiens
Source: Enrichr library Azimuth 2023
Set type: marker genes of a cell type
Resource: https://azimuth.hubmapconsortium.org/

Genes (9):
AOAH, APBA2, CD247, IKZF3, MYBL1, RUNX3, SAMD3, SLFN12L, STAT4

Gene set: Kidney-L2-Natural Killer T
